# ARID2 (AT-rich interaction domain 2)

Organism: Homo sapiens
Source: DoRothEA
Confidence scale: A (highest, curated) to E (lowest, predicted from motifs or co-expression)

Confidence C, positive mode of regulation (30):
AGTPBP1, ATXN7, BAZ2A, BBX, CACUL1, CDK17, CHD2, CHD9, CPSF6, FOXJ3, HNRNPH1, HNRNPL, JMJD1C, LRP6, MAP4K5, MLLT10, MSI2, NCOA2, NFAT5, PAWR, RBPJ, RCOR3, SIAH1, SOS1, TIAL1,
TNPO1, USP3, WAC, ZBTB35, ZCCHC2
